Structure: neurohypophysis infundibulum
Species: Mus musculus
Database: Alliance of Genome Resources curated wild-type expression
Identifier: EMAPA:17520
Parent terms: part of neurohypophysis
Aspect: anatomical structure

Genes expressed here (41):
- Id2 (inhibitor of DNA binding 2): (TS20, RNA in situ) PMID:7637581; (TS22, RNA in situ) PMID:7637581
- Lama1 (laminin, alpha 1): (TS26, immunohistochemistry) PMID:9603432; (TS20, immunohistochemistry) PMID:9603432; 1 more
- Tbx3 (T-box 3): (TS20, RNA in situ) PMID:23674600; (TS20, RNA in situ) PMID:8853987; 1 more
- Plpp3 (phospholipid phosphatase 3): (TS20, immunohistochemistry) PMID:19123136
- Aoc3 (amine oxidase, copper containing 3): (TS22, immunohistochemistry) PMID:18729210; (TS20, immunohistochemistry) PMID:18729210
- Il17rd (interleukin 17 receptor D): (TS20, RNA in situ) PMID:11960706
- Rgs2 (regulator of G-protein signaling 2): (TS22, RNA in situ) PMID:15661635
- Etv5 (ets variant 5): (TS23, RNA in situ) PMID:9285689
- Hspg2 (perlecan (heparan sulfate proteoglycan 2)): (TS20, immunohistochemistry) PMID:9337134
- Tbx2 (T-box 2): (TS20, RNA in situ) PMID:23674600; (TS20, RNA in situ) PMID:8853987; 1 more
- Gap43 (growth associated protein 43): (TS26, immunohistochemistry) PMID:15182301; (TS24, immunohistochemistry) PMID:15182301; 1 more
- Epha4 (Eph receptor A4): (TS21, immunohistochemistry) PMID:14516691; (TS25, immunohistochemistry) PMID:14516691; 1 more
- Fgf8 (fibroblast growth factor 8): (TS20, RNA in situ) PMID:7768185; (TS20, RNA in situ) PMID:7873403; 3 more
- Avp (arginine vasopressin): (TS24, immunohistochemistry) PMID:15182301; (TS26, immunohistochemistry) PMID:15182301
- Acvr1 (activin A receptor, type 1): (TS20, RNA in situ) PMID:7577669
- Ptpra (protein tyrosine phosphatase receptor type A): (TS23, RNA in situ) PMID:8887319; (TS23, immunohistochemistry) PMID:8887319
- Stra6 (stimulated by retinoic acid gene 6): (TS20, RNA in situ) PMID:9203140
- Etv4 (ets variant 4): (TS23, RNA in situ) PMID:9285689
- Epha2 (Eph receptor A2): (TS20, immunohistochemistry) PMID:8183555
- Oprd1 (opioid receptor, delta 1): (TS23, RNA in situ) PMID:9502813; (TS25, RNA in situ) PMID:9502813; 1 more
- Id1 (inhibitor of DNA binding 1, HLH protein): (TS20, RNA in situ) PMID:7637581
- Zbtb16 (zinc finger and BTB domain containing 16): (TS21, RNA in situ) PMID:7623123; (TS20, RNA in situ) PMID:7623123
- Nkx2-1 (NK2 homeobox 1): (TS20, RNA in situ) PMID:9214635
- Lamb1 (laminin B1): (TS20, immunohistochemistry) PMID:9603432; (TS21, immunohistochemistry) PMID:9603432; 1 more
- Efna5 (ephrin A5): (TS20, RNA in situ) PMID:10781950; (TS21, RNA in situ) PMID:10781950
- Fstl1 (follistatin-like 1): (TS22, RNA in situ) PMID:17359964; (TS20, RNA in situ) PMID:17359964
- Etv1 (ets variant 1): (TS23, RNA in situ) PMID:9285689
- Gja1 (gap junction protein, alpha 1): (TS20, immunohistochemistry) PMID:1315676; (TS21, immunohistochemistry) PMID:1315676; 3 more
- Gli3 (GLI-Kruppel family member GLI3): (TS21, RNA in situ) PMID:1289066
- Wnt5a (WNT family member 5A): (TS22, immunohistochemistry) PMID:18351662
- Bmp4 (bone morphogenetic protein 4): (TS22, RNA in situ) PMID:17359964
- Plagl1 (pleiomorphic adenoma gene-like 1): (TS24, RNA in situ) PMID:11578877; (TS26, RNA in situ) PMID:11578877; 1 more
- Dhrs7 (dehydrogenase/reductase 7): (TS23, RNA in situ) PMID:21267068
- Crabp2 (cellular retinoic acid binding protein II): (TS22, RNA in situ) PMID:1333403; (TS21, RNA in situ) PMID:1333403
- Col2a1 (collagen, type II, alpha 1): (TS20, immunohistochemistry) PMID:1879364
- Atp1b1 (ATPase, Na+/K+ transporting, beta 1 polypeptide): (TS23, RNA in situ) PMID:21267068
- Mir31 (microRNA 31): (TS22, RNA in situ) PMID:29380422
- Fgf10 (fibroblast growth factor 10): (TS20, RNA in situ) PMID:11731482; (TS20, RNA in situ) PMID:15037319
- M6pr (mannose-6-phosphate receptor, cation dependent): (TS25, RNA in situ) PMID:1319896
- Spry2 (sprouty RTK signaling antagonist 2): (TS20, RNA in situ) PMID:11960706
- Lpar4 (lysophosphatidic acid receptor 4): (TS20, RNA in situ) PMID:18924241
